Organism: Homo sapiens
Source: Enrichr library Rummagene signatures
Set type: gene sets mined from supplementary tables of open-access papers
Resource: https://rummagene.com/

Labelled up (41):
- C1QTNF6 (C1q and TNF related 6)
- RNF144A (ring finger protein 144A)
- CTSL (cathepsin L)
- TCEAL1 (transcription elongation factor A like 1)
- LAMB1 (laminin subunit beta 1)
- ATP2B4 (ATPase plasma membrane Ca2+ transporting 4)
- IGFBP1 (insulin like growth factor binding protein 1)
- IQCK (IQ motif containing K)
- JAK2 (Janus kinase 2)
- SERPINF1 (serpin family F member 1)
- CADPS2 (calcium dependent secretion activator 2)
- TRPC4 (transient receptor potential cation channel subfamily C member 4)
- SLC12A2 (solute carrier family 12 member 2)
- GAB4 (GRB2 associated binding protein family member 4)
- HSPA2 (heat shock protein family A (Hsp70) member 2)
- RNF182 (ring finger protein 182)
- SLC66A3 (solute carrier family 66 member 3)
- EFHD1 (EF-hand domain family member D1)
- KCNK6 (potassium two pore domain channel subfamily K member 6)
- SH3PXD2B (SH3 and PX domains 2B)
- CTSV (cathepsin V)
- GAB2 (GRB2 associated binding protein 2)
- IGSF10 (immunoglobulin superfamily member 10)
- LHFPL6 (LHFPL tetraspan subfamily member 6)
- KALRN (kalirin RhoGEF kinase)
- GPX3 (glutathione peroxidase 3)
- AKAP13 (A-kinase anchoring protein 13)
- LIPA (lipase A, lysosomal acid type)
- TSC22D3 (TSC22 domain family member 3)
- ECM2 (extracellular matrix protein 2)
- CXCR4 (C-X-C motif chemokine receptor 4)
- CNTN3 (contactin 3)
- RPS6KA2 (ribosomal protein S6 kinase A2)
- ENDOD1 (endonuclease domain containing 1)
- CCBE1 (collagen and calcium binding EGF domains 1)
- RHOU (ras homolog family member U)
- LMCD1 (LIM and cysteine rich domains 1)
- INPP5A (inositol polyphosphate-5-phosphatase A)
- CACNB2 (calcium voltage-gated channel auxiliary subunit beta 2)
- ITGBL1 (integrin subunit beta like 1)
- FBLN1 (fibulin 1)

Gene list: PMC7299312-pgen.1008601.s013.xlsx-Endo IV UP All treatments-Unnamed 11
Study: PMC7299312
